Set: MAK human kinase ARCHS4 coexpression
Species: Homo sapiens
Database: Enrichr library ARCHS4 Kinases Coexp
Set type: genes whose expression correlates most with the named gene across public RNA-seq samples
Resource: http://amp.pharm.mssm.edu/archs4

Genes (299):
ABCA4, ABCG4, ABHD1, AC008565.1, AGAP13P, AK7, AKAP9, AKR1B15, AL023806.1, ALMS1, ALPK1, AMN1, ANKRD36BP2, ANKRD36C, ANKUB1, ANO2, ARL17B, ARMC2, ARMC3, ARR3, ASTN2, ATP1A4, ATRX, BAZ2B, BPIFA3,
BPTF, C2orf81, C6orf118, CABP4, CABP5, CACNA1F, CC2D2A, CCDC146, CCDC148, CCDC157, CCDC169, CCDC171, CCDC180, CCDC187, CCDC33, CCDC40, CCDC60, CCDC81, CCSER1, CDC20B, CDHR1, CEP162, CEP95, CETN2, CFAP126,
CFAP221, CFAP263, CFAP44, CFAP45, CFAP46, CFAP52, CFAP53, CFAP61, CFAP65, CFAP69, CFAP70, CFAP74, CFAP77, CFAP90, CFAP91, CFAP92, CHD7, CLXN, CNGA1, CNGB1, CNGB3, CPAP, CPLX3, CPLX4, CRX,
CYP46A1, DCDC1, DNAAF1, DNAAF3, DNAH10, DNAH12, DNAH14, DNAH2, DNAH3, DNAH6, DNAH7, DNAH9, DNAI1, DNAI3, DNAI4, DNAI7, DNAJB13, DNAL1, DNALI1, DRC1, DRC11, DRC7, DRD4, DRICH1, EFCAB12,
EFCAB3, EFCAB6, EFCAB7, EFHC1, EML1, ESRRB, FAAHP1, FAM153A, FAM153B, FAM186A, FAM47E, FAM76A, FAM81B, FANK1, FBXL2, FBXO24, FEZF1, FHAD1, FRMPD2, FSD1L, FSIP2, GARIN6, GGNBP1, GLB1L2, GLT1D1,
GNAT1, GNB3, GNGT1, GOLGA8UP, GPR155, GRK1, GSG1, GTF2IP20, GUCA1A, GUCA1B, GUCA1C, GUCY2D, HCN1, HOATZ, HYDIN, IFT22, IMPG1, IMPG2, INTU, IQCK, IQUB, IZUMO1, KATNAL2, KCNB1, KCNV1,
KCNV2, KIAA2012, KIF27, LRIT2, LRRC49, LRRC71, LRRC9, MAP3K19, MARCHF10, MBD5, MCF2L2, MDM4, MEFV, MEIOC, METTL21AP1, MIPOL1, MLF1, MPP4, MTCO1P1, MTND4P9, MTND5P19, MTPAP, N4BP2L2, NF1, NHSL1,
NLRP12, NPAP1, NR2E3, NRL, NWD1, OCLN, ODAD4, ODF2L, OLA1P3, OTX2, OVOS2P, PAAF1, PCARE, PCBP3, PDC, PDE6A, PDE6B, PDE6G, PDE6H, PLEKHA5, PPP1CB, PRCD, PRPH2, PTBP2, RAB3D,
RAX2, RBP3, RCVRN, RD3, RDH12, RDH8, RFX3, RGPD5, RGS22, RHO, RICTOR, RIMS2, RNASE11, ROM1, RORB, RP1, RP11-124L9.2, RP11-44F14.1, RP11-455G16.1, RP11-484L7.2, RP11-848G14.5, RP13-726E6.2, RP1L1, RPAP2, RS1,
RSPH10B, RSPH10B2, RSPH4A, RSPH9, RTBDN, SAG, SAMD7, SANBR, SATB2, SAXO2, SAXO4, SBNO1, SGIP1, SHPRH, SLC1A7, SLC24A1, SLFN12L, SMAD2, SPAG17, SPAG6, SPATA17, SPATA18, SPATA31C1, SPATA33, SPATA6L,
SPEF1, SPEF2, SRSF6, ST6GALNAC2, STK33, STOML3, STRN3, SUMO1P1, SYNE2, TBL1XR1, TCTN2, TEKT1, TEKT2, TEX26, TEX35, TEX56P, TEX9, TIGD4, TLCD3B, TMEM108, TMEM231, TMEM232, TOGARAM2, TPPP3, TRMT9B,
TSPAN19, TTC29, TTLL6, TULP1, UNC119, UNC13C, USH2A, USP2, UTS2B, VSX2, VWA3A, VWA3B, VWA7, WDR17, WDR93, ZBBX, ZMYND10, ZNF292, ZNF385A, ZNF562, ZNF626, ZNF823, ZNF875, ZNF891
